XKRYP7 (Homo sapiens): relations recorded in curated interaction databases

XKRYP7 interacts with PICK1 (BioGRID) [PMID 33961781].